Organism: Homo sapiens
Source: miEAA, NPInter mature

microRNAs (28):
- hsa-miR-101-3p
- hsa-miR-1224-3p
- hsa-miR-1293
- hsa-miR-135b-3p
- hsa-miR-149-3p
- hsa-miR-1827
- hsa-miR-186-3p
- hsa-miR-1911-3p
- hsa-miR-24-2-5p
- hsa-miR-3126-3p
- hsa-miR-3173-3p
- hsa-miR-3182
- hsa-miR-363-3p
- hsa-miR-370-3p
- hsa-miR-4458
- hsa-miR-4500
- hsa-miR-455-3p
- hsa-miR-513a-3p
- hsa-miR-532-3p
- hsa-miR-548c-3p
- hsa-miR-551b-3p
- hsa-miR-588
- hsa-miR-626
- hsa-miR-7-2-3p
- hsa-miR-762
- hsa-miR-765
- hsa-miR-96-3p
- hsa-miR-98-5p

microRNA set: CRY2
